# RDH14

Organism: Homo sapiens
Source: miEAA, NPInter mature

microRNAs (15):
hsa-miR-1297, hsa-miR-148a-3p, hsa-miR-205-3p, hsa-miR-26a-2-3p, hsa-miR-26b-3p, hsa-miR-30a-3p, hsa-miR-30d-3p, hsa-miR-30e-3p, hsa-miR-335-3p, hsa-miR-374b-3p, hsa-miR-4465, hsa-miR-498-5p, hsa-miR-605-5p, hsa-miR-660-5p, hsa-miR-802
